# Purpura

Organism: Homo sapiens
Source: Enrichr library DisGeNET
Set type: genes associated with a disease
Resource: https://www.disgenet.org

Genes (44):
ACP5 ADA2 ADAMTS13 AGT AIP C2 C4A C4B CAT CD19 CD81 CP CR2 CTLA4 EDN1 GLUL GP1BA GP1BB GP9 HLA-A HLA-B HLA-DRB1 ICOS IL1B IL6
ITGA2B ITGB3 MEFV MET MMP9 MS4A1 NFKB1 NFKB2 NPHS2 ORAI1 PRKCD PROC PROS1 PTPN22 STIM1 TNFRSF13B TNFRSF13C TNFSF12 USP8
